Organism: Rattus norvegicus
Source: Rat Genome Database disease ontology annotations
Evidence codes: ISO sequence orthology; ISS sequence or structural similarity

Genes annotated directly (1):
- Sdr9c7 (short chain dehydrogenase/reductase family 9C, member 7): ISO from OMIM; ISO from ClinVar PMID:25741868; ISS from MouseDO

Disease: autosomal recessive congenital ichthyosis 13
An autosomal recessive congenital ichthyosis that is characterized by abnormal skin scaling over the whole body and that has material basis in  homozygous mutation in the SDR9C7 gene on chromosome 12q13.3.
Identifier: DOID:0080257
Synonyms: ARCI13; SDR9C7-RELATED CONDITION
Parent terms: is a autosomal recessive congenital ichthyosis
